Organism: Bos taurus
Source: Gene Ontology annotations
Aspect: biological process
Evidence codes: IEA electronic annotation

Genes annotated directly: involved in, IEA (6):
AHCYL1, SCN2B, SCN3B, SCN4B, SCN5A, WNK3

Further genes annotated to more specific terms (10):
- IGF1 (insulin like growth factor 1)
- FXYD4 (FXYD domain containing ion transport regulator 4)
- FXYD5 (FXYD domain containing ion transport regulator 5)
- CHP1 (calcineurin like EF-hand protein 1)
- FXYD6 (FXYD domain containing ion transport regulator 6)
- FXYD2 (FXYD domain containing ion transport regulator 2)
- ATP1B3 (ATPase Na+/K+ transporting subunit beta 3)
- SCN1B (sodium voltage-gated channel beta subunit 1)
- FXYD1 (FXYD domain containing ion transport regulator 1)
- FXYD7 (FXYD domain containing ion transport regulator 7)

GO term: positive regulation of sodium ion transport
Any process that increases the frequency, rate or extent of the directed movement of sodium ions (Na+) into, out of or within a cell, or between cells, by means of some agent such as a transporter or pore.
Identifier: GO:0010765
Parent terms: is a regulation of sodium ion transport; is a positive regulation of monoatomic ion transport
Regulates: positively regulates sodium ion transport
Child terms with annotated genes: positive regulation of sodium ion transmembrane transport (10)
